Organism: Homo sapiens
Source: Harmonizome dataset HMDB Metabolites of Enzymes
Set type: metabolite
Association: protein-metabolite associations by manual literature curation
Measurement: association by literature curation

Genes (9):
KCNH7 KCNH6 CACNG1 CACNB1 KCNH2 CACNA2D1 CACNA1C KCNK1 KCNJ11

Gene list: Ibutilide
Link: http://www.hmdb.ca/metabolites/HMDB14453
